GO term: sphingolipid binding
Species: Mus musculus
Database: Gene Ontology annotations
Description: Binding to a sphingolipid, a class of lipids containing the long-chain amine diol sphingosine or a closely related base (a sphingoid).
Identifier: GO:0046625
Parent terms: is a lipid binding
Child terms with annotated genes: glycosphingolipid binding (12); ceramide binding (18)
Aspect: molecular function
Evidence codes: IDA direct assay; IEA electronic annotation; ISO sequence orthology; ISS sequence or structural similarity; TAS traceable author statement

Genes annotated directly (7):
- Cerkl (ceramide kinase-like): enables, IDA PMID:23501591
- Map3k1 (mitogen-activated protein kinase kinase kinase 1): enables, ISO
- Phb2 (prohibitin 2): enables, IDA PMID:20959514; IEA; ISO
- Plekha8 (pleckstrin homology domain containing A8): enables, IEA
- S1pr1 (sphingosine-1-phosphate receptor 1): enables, ISO; IEA
- Tnr (tenascin R): enables, TAS PMID:12056833
- Traf2 (TNF receptor-associated factor 2): enables, ISS; IEA; ISO

Further genes annotated to more specific terms (23):
Cd300lf Cel Cert1 Clip3 Cln8 Cptp Epdr1 Gltp Gltpd2 Il2 Lama1 Lamb1 Lamc1 Laptm4b Lyn Mag Map1lc3b Pla2g4a Pltp Psap Rtn4r Vdac1 Vdac2
